Set: abnormal appendicular skeleton morphology
Species: Homo sapiens
Database: Harmonizome dataset GWASdb SNP-Phenotype Associations
Description: An abnormality of the appendicular skeletal system, consisting of the of the limbs, shoulder and pelvic girdles. (Human Phenotype Ontology, HP_0011844)
Link: http://jjwanglab.org/gwasdb/gwasdb2/gwasdb2/go_trait/HP:0011844
Set type: phenotype
Association: gene-phenotype associations by manual GWAS curation
Measurement: genetic association by data aggregation from genome-wide association and other genetic association studies

Genes (387):
HLA-DRA, IL23R, STAT4, TSBP1, LPP, ATG16L1, NOTCH4, TNXB, BLTP1, OTUD3, ATXN2, ITGAM, ERBB3, HLA-DPA1, BAG6, TAP2, MCCD1, CARINH, HLA-F-AS1, EHMT2, CLEC16A, HLA-DMB, C2, NAA25, CD58,
NKX2-3, ETS1, CTSH, HLA-DQA2, HLA-DQB2, HLA-DRB4, IL13, EVI5, TAGAP, ZGPAT, CFB, TNFRSF1A, TRAF1, TNFSF14, AHI1, TNPO3, LACC1, BTNL2, PUS10, TNIP1, HLA-DQA1, TNFAIP3, GSDMB, CEP43, MST1,
MMEL1, BACH2, GLIS3, ANKRD55, CD86, SIRPG, IL2RA, HLA-DMA, CCR6, CD69, IFIH1, PRKD2, CYP24A1, METTL1, CDSN, PSORS1C1, POU5F1, CTLA4, CBLB, SP140, STAT3, PTPN2, TNFSF15, TCF19, SLC30A7,
KIF1B, BANK1, RNF5, BRD2, NCOA5, SPRED2, PPT2, CDKAL1, ZMIZ1, STAT2, LOC100506459, ITLN1, JAZF1, AGAP2, HORMAD2, INAVA, ATXN2L, SBNO2, DHX16, ICOSLG, AGER, CD247, MALT1, TIMMDC1, IGF2,
CD6, PHRF1, DKKL1, MAPK1, ZNF767P, SKAP2, ICOS, RNASEL, HLA-DPB1, PXK, PLEK, PVT1, ARHGAP31, CD40, CD226, MERTK, SPATA2, CLECL1, MPV17L2, C6orf15, ADAD1, CIMAP1B, UBASH3A, IL7R, BATF,
SLC15A2, CTNNA3, LOC100506047, MLANA, ZFP90, SLC44A4, IL17REL, MACIR, FAM107A, HLA-F, RPS6KB1, KCNMA1, SOX5, MANBA, ZBTB46, PRRC2A, HSPA1L, WHR1, MGAT5, EPS15L1, SKIC2, HCG22, HACE1, PRKRA, SPEF2,
LOC100294145, NELFE, SAE1, AK5, SUMF1, MSH5, SNHG28, TMEM39A, MPHOSPH9, MYNN, CLSTN2, SYK, GRB10, KIF21B, GPC5, ZNF433, PVR, VAV2, ARHGEF10, TRIM31, KANK1, MUCL3, PDZRN4, CSMD1, NDFIP1,
LINC01551, ASAP1, LEKR1, DNAJB11, RAPGEF5, RPL5, RELN, RREB1, FCRL3, NRXN1, RBMS3, MOG, NRG1, C1GALT1, EGFL6, TRIM2, CHST12, ALPK2, PLCL2, NLRP11, CARMIL1, SLC24A3, TIAM1, TOGARAM2, TLL1,
PCSK5, YWHAG, MET, AXDND1, OPCML, TG, KPNB1, LOC100506023, NCKAP5, IL12A, GPR75-ASB3, POPDC3, SAMD12, VTI1A, POU2F3, FHIT, DDX39B, IMMP2L, HSDL1, ETV6, CDH18, PCDH7, DYSF, DIPK1A, ELMO1,
ERBB4, PHACTR2, HS6ST3, TRIM10, HDAC9, SDCBP2, NXN, TBC1D4, CLDN14, RNF213, PARD3B, TNKS, SMAD3, EFNA5, APBB1IP, MCTP2, CNDP2, GRM7, DGKQ, DPPA2, PKIA, HEMK1, CCHCR1, MAML3, NKAIN2,
GATC, CYFIP1, ALDH1A2, EVA1A, HSD17B2, CD300A, ZNF423, NSD1, CASK, COL27A1, SLIT3, NPHS2, DENND1A, ERG, TGFBR3, LRRC4C, PSORS1C2, ANKRD26P3, GRIK1, GALNT17, CTNND2, STX8, E2F5, MAGEB10, TNP2,
RBFOX1, TRAPPC9, LOC388210, ST6GALNAC3, CACNA2D1, CPVL, MUC22, PTCHD1-AS, CPE, KSR2, ARHGEF12, CADM2, MUC21, SYN3, ZBTB20, CRACD, CPNE4, AACS, RIN2, BABAM2, ARHGEF3, TRIM26, ASB3, APOM, DNAAF4,
A2ML1, PLXNA2, CNTN6, ROBO2, OSBP2, IL6, NCF4, EPHA6, SFSWAP, LOC158435, RPS6KA1, ARHGAP17, PPP3CA, ZFP69, IL7, RAB3B, HNRNPLL, RRP1B, ALK, ARMC9, GFI1, AGBL1, KDM4C, TSPAN16, IRAK2,
GRIK4, GIMAP1-GIMAP5, DSCAML1, NOL10, TENM4, CENPM, AGPAT1, CHODL, RSPO2, NPAS3, C1QB, SUSD3, DOCK2, SORBS2, CADPS2, FBXO32, USP8, HPGDS, DNM3, LRRK1, UNC5B, PTGER3, CTNNA2, ICAM3, PDZD2,
CDH11, TTYH2, IL12RB2, COL25A1, HAPLN1, PAK5, TAFA1, MXD1, HDGFL3, DIAPH1, CYB5B, LOC440600, KLRB1, DSCAM, STK39, ADGRV1, NR5A2, DLG2, CTNNBL1, LMX1A, LOC100507377, PLCL1, CD2AP, PHACTR1, CNTNAP2,
KCNH8, FGF14, FMN2, SAXO1, FREM1, PARD3, PPP6C, PRR16, PHF20L1, TUT7, ARMS2, MTMR2
